GO term: protein dephosphorylation
Species: Saccharomyces cerevisiae S288C
Database: Gene Ontology annotations
Description: The process of removing one or more phosphoric residues from a protein.
Identifier: GO:0006470
Synonyms: protein amino acid dephosphorylation
Parent terms: is a dephosphorylation; is a protein modification process
Child terms with annotated genes: peptidyl-serine dephosphorylation (2)
Aspect: biological process
Evidence codes: IDA direct assay; IMP mutant phenotype

Genes annotated directly (6):
- LTP1 (tyrosine protein phosphatase LTP1): involved in, IDA PMID:7629177
- PPT1 (protein serine/threonine phosphatase): involved in, IDA PMID:7925273
- PSR1 (phosphatase): involved in, IMP PMID:12090248
- PTC4 (type 2C protein phosphatase PTC4): involved in, IDA PMID:10580002
- PTC7 (type 2C protein phosphatase PTC7): involved in, IDA PMID:23940037
- WHI2 (Whi2p): involved in, IMP PMID:12090248

Further genes annotated to more specific terms (1):
PTC5
